# membrane coat

Organism: Schizosaccharomyces pombe
Source: Gene Ontology annotations
Aspect: cellular component
Evidence codes: IEA electronic annotation

Any of several different proteinaceous coats that can associate with membranes. Membrane coats include those formed by clathrin plus an adaptor complex, the COPI and COPII complexes, and possibly others. They are found associated with membranes on many vesicles as well as other membrane features such as pits and perhaps tubules.

Genes annotated directly: part of, IEA (12):
- sec26 (coatomer beta subunit Sec26)
- aps2 (AP-2 adaptor complex subunit Aps2)
- sec27 (coatomer beta' subunit protein)
- apl6 (AP-3 adaptor complex subunit Apl6)
- aps3 (AP-3 adaptor complex subunit Aps3)
- apl2 (AP-1 adaptor complex beta subunit Apl2)
- apl3 (AP-2 adaptor complex subunit Alp3)
- sec21 (coatomer gamma subunit Sec21)
- apl1 (AP-2 adaptor complex subunit Apl1)
- apl4 (AP-1 complex subunit gamma)
- cop1 (coatomer alpha subunit protein)
- apl5 (AP-3 adaptor complex subunit Apl5)

Further genes annotated to more specific terms (19):
- clc1 (clathrin light chain Clc1)
- ent3 (ENTH/VHS domain-containing protein Ent3)
- vas2 (AP-1 complex subunit sigma)
- sec16 (multidomain vesicle coat component Sec16)
- sec231 (COPII cargo receptor subunit Sec23a)
- apm1 (AP-1 complex subunit mu)
- sec31 (COPII-coated vesicle-associated protein Sec31)
- ret3 (coatomer zeta subunit protein)
- apm4 (AP-2 adaptor complex subunit Apm4)
- chc1 (clathrin heavy chain Chc1)
- sec2302 (COPII cargo receptor subunit Sec23b)
- sec24 (coincidence detector Sec24/Sfb2 subunit)
- sfb3 (COPII-coated vesicle-associated protein Sfb3)
- apm3 (AP-3 adaptor complex subunit Apm3)
- ent1 (epsin)
- sec13 (GATOR2-SEACAT complex/COPII-coated vesicle component/nuclear pore outer ring WD repeat protein Sec13)
- sar1 (Arf family GTPase SAR1)
- ret2 (coatomer delta subunit Ret2)
- sec28 (coatomer epsilon subunit protein)

Identifier: GO:0030117
Parent terms: is a membrane protein complex; part of cytoplasm; part of coated membrane
Child terms with annotated genes: clathrin coat (13); AP-type membrane coat adaptor complex (12); vesicle coat (27)
